GO term: astral microtubule
Species: Caenorhabditis elegans
Database: Gene Ontology annotations
Description: Any of the spindle microtubules that radiate in all directions from the spindle poles and are thought to contribute to the forces that separate the poles and position them in relation to the rest of the cell.
Identifier: GO:0000235
Parent terms: is a spindle microtubule; is a cytoplasmic microtubule; part of aster
Child terms with annotated genes: mitotic spindle astral microtubule (2)
Aspect: cellular component
Evidence codes: IBA biological aspect of ancestor; IDA direct assay

Genes annotated directly (8):
- saps-1 (Serine/threonine-protein phosphatase 6 regulatory subunit): located in, IDA PMID:20040490
- dnc-1 (Dynactin subunit 1;Dynein associated protein domain-containing protein): located in, IDA PMID:17947426
- cdc-14 (Tyrosine-protein phosphatase cdc-14): located in, IDA PMID:15247923
- tpxl-1 (TPX2 domain-containing protein): located in, IDA PMID:16054030
- air-1 (Aurora kinase): located in, IDA PMID:16054030
- maph-9 (Protein maph-9): is active in, IBA
- ebp-1 (microtubule End Binding Protein): located in, IDA PMID:16580995
- pph-6 (Serine/threonine-protein phosphatase 6 catalytic subunit): located in, IDA PMID:20040490

Further genes annotated to more specific terms (2):
tac-1, zyg-9
